Set: serpina1
Species: Homo sapiens
Database: Harmonizome dataset GeneRIF Biological Term Annotations
Description: serpin peptidase inhibitor, clade A (alpha-1 antiproteinase, antitrypsin), member 1. The protein encoded by this gene is secreted and is a serine protease inhibitor whose targets include elastase, plasmin, thrombin, trypsin, chymotrypsin, and plasminogen activator. Defects in this gene can cause emphysema or liver disease. Several transcript variants encoding the same protein have been found for this gene. [provided by RefSeq, Jul 2008] (NCBI Entrez Gene Database, 5265)
Set type: biological term
Association: gene-biological term associations from literature-supported statements describing functions of genes
Measurement: association by literature curation

Genes (10):
- CFTR (CF transmembrane conductance regulator)
- SCNN1A (sodium channel epithelial 1 subunit alpha)
- SERPINF2 (serpin family F member 2)
- ADRB2 (adrenoceptor beta 2)
- SERPINA1 (serpin family A member 1)
- HFE (homeostatic iron regulator)
- SERPINA6 (serpin family A member 6)
- AQP9 (aquaporin 9)
- SERPINA2 (serpin family A member 2 (gene/pseudogene))
- ELANE (elastase, neutrophil expressed)
